# Synthesis of UDP-N-acetyl-glucosamine

Organism: Homo sapiens
Source: miEAA, miRPathDB Reactome mature

microRNAs (6):
hsa-miR-3681-5p, hsa-miR-6782-3p, hsa-miR-6849-5p, hsa-miR-7844-5p, hsa-miR-3680-5p, hsa-miR-483-3p
